GO term: steroid hormone binding
Species: Danio rerio
Database: Gene Ontology annotations
Description: Binding to a steroid hormone.
Identifier: GO:1990239
Parent terms: is a steroid binding; is a hormone binding
Aspect: molecular function
Evidence codes: IDA direct assay; ISS sequence or structural similarity

Genes annotated directly (4):
- esr2b (estrogen receptor 2b): enables, IDA PMID:12021076
- esr1 (estrogen receptor 1): enables, IDA PMID:12021076
- esr2a (estrogen receptor 2a): enables, IDA PMID:12021076
- gper1 (G protein-coupled estrogen receptor 1): enables, ISS
